Organism: Mus musculus
Source: miEAA, Cellular miRNAome Highly expressed mature

microRNAs (7):
- mmu-let-7c-5p
- mmu-let-7f-5p
- mmu-let-7i-5p
- mmu-miR-100-5p
- mmu-miR-143-3p
- mmu-miR-21a-5p
- mmu-miR-26a-5p

microRNA set: Highly expressed in Mesenchymal stem cell
